Compound: WAY-307211
Species: Homo sapiens
Database: Probes & Drugs

Targets (5):
- HPGD (15-hydroxyprostaglandin dehydrogenase): biochemical pActivity 4.85
- HTT (huntingtin): biochemical pActivity 4.45
- LMNA (lamin A/C): biochemical pActivity 5.0
- RORC (RAR related orphan receptor C): biochemical pActivity 4.45
- TSHR (thyroid stimulating hormone receptor): biochemical pActivity 4.5
